ClinVar Gene-Phenotype Associations
Organism: Homo sapiens
Source: Harmonizome
SNP-phenotype associations curated by ClinVar users from various sources

Otofaciocervical syndrome 2: PAX1
Mental retardation, X-linked 19: RPS6KA3
Glycogen storage disease IIIc: AGL
Familial porphyria cutanea tarda: UROD
X-linked familial exudative vitreoretinopathy: NDP
Deafness, autosomal recessive 30: MYO3A
Congenital disorder of glycosylation type 1t: PGM1
Lethal multiple pterygium syndrome: CHRNA1, CHRND
Atrichia with papular lesions: HR
  Atrichia with papular lesions is a rare inherited form of alopecia characterized by irreversible hair loss during the neonatal period on all hear-bearing areas of the body, later associated with the development of papular lesions all over the body and preferentially on the face and extensor surfaces of the extremities. (Orphanet Rare Disease Ontology, Orphanet_86819)
Pachyonychia congenita, type 1: KRT16
  OMIM mapping confirmed by DO. [SN]. (Human Disease Ontology, DOID_0050449)
Proline dehydrogenase deficiency: PRODH
Basal ganglia disease, biotin-responsive: SLC19A3
Spastic paraplegia 57, autosomal recessive: TFG
Familial cold urticaria: NLRP3
  Familial cold urticaria (FCAS) is the mildest form of cryopyrin-associated periodic syndrome (CAPS; see this term) and is characterized by recurrent episodes of urticaria-like skin rash triggered by exposure to cold associated with low-grade fever, general malaise, eye redness and arthralgia/myalgia. (Orphanet Rare Disease Ontology, Orphanet_47045)
Fibular hypoplasia and complex brachydactyly: GDF5
  An autosomal recessive disease that is characterised by severe reduction or absence of the fibula and complex brachydactyly. (Human Disease Ontology, DOID_0050790)
Juvenile nephropathic cystinosis: CTNS
Dubin-Johnson syndrome: ABCC2
  A bilirubin metabolic disorder that involves elevated levels of unconjugated bilirubin without elevation of liver alanine transaminase and aspartate transaminase enzymes as a result of the deficient ability of hepatocytes to secrete conjugated bilirubin into the bile. (Human Disease Ontology, DOID_12308)
EEM syndrome: CDH3
Diffuse mesangial sclerosis: WT1
  Diffuse sclerosis of the mesangium, as manifestated by diffuse mesangial matrix expansion. (Human Phenotype Ontology, HP_0001967)
Sotos' syndrome: NSD1
  An autosomal recessive disease that occurs rarely and is characterized by excessive physical growth during the first 2 to 3 years of life. (Human Disease Ontology, DOID_14748)
Cone-rod dystrophy 9: ADAM9
Maple syrup urine disease type 1A: BCKDHA
Familial hypertrophic cardiomyopathy 7: TNNI3
GRACILE syndrome: BCS1L
  GRACILE syndrome is an inherited lethal mitochondrial disorder characterized by fetal growth restriction (GR), aminoaciduria (A), cholestasis (C), iron overload (I), lactacidosis (L), and early death (E). (Orphanet Rare Disease Ontology, Orphanet_53693)
Deafness, autosomal recessive 18b: OTOG
Microcephaly with or without chorioretinopathy, lymphedema, or mental retardation: KIF11
Adenylosuccinate lyase deficiency: ADSL
  Adenylosuccinate lyase deficiency, also called adenylosuccinase deficiency, is an autosomal recessive inherited disorder of purine metabolism. Clinical signs are non-specific and include psychomotor retardation, epileptic seizures, and behavioral disorders similar to autism. All of these may be associated with growth retardation and amyotrophy. (Orphanet Rare Disease Ontology, Orphanet_46)
Mental retardation, autosomal dominant 27: SOX11
Autosomal recessive cutis laxa type IA: EFEMP2, FBLN5
Ataxia-telangiectasia syndrome: ATM
